Organism: Homo sapiens
Source: Gene Ontology annotations
Aspect: biological process
Evidence codes: IEA electronic annotation; IMP mutant phenotype

Genes annotated directly (2):
- IGF2BP1 (insulin like growth factor 2 mRNA binding protein 1): involved in, IEA
- PRPF6 (pre-mRNA processing factor 6): acts upstream of or within, IMP PMID:20797886

Further genes annotated to more specific terms (135):
- AGFG1 (ArfGAP with FG repeats 1)
- ALYREF (Aly/REF export factor)
- ARC (activity regulated cytoskeleton associated protein)
- ATM (ATM serine/threonine kinase)
- ATR (ATR checkpoint kinase)
- ATXN2 (ataxin 2)
- BICD1 (BICD cargo adaptor 1)
- CASC3 (CASC3 exon junction complex subunit)
- CCT2 (chaperonin containing TCP1 subunit 2)
- CCT4 (chaperonin containing TCP1 subunit 4)
- CETN2 (centrin 2)
- CETN3 (centrin 3)
- CHTOP (chromatin target of PRMT1)
- CKAP5 (cytoskeleton associated protein 5)
- DDX19A (DEAD-box helicase 19A)
- DDX19B (DEAD-box helicase 19B)
- DDX25 (DEAD-box helicase 25)
- DDX39A (DExD-box helicase 39A)
- DDX39B (DExD-box helicase 39B)
- DKC1 (dyskerin pseudouridine synthase 1)
- EIF4A3 (eukaryotic translation initiation factor 4A3)
- EIF4E (eukaryotic translation initiation factor 4E)
- ENY2 (ENY2 transcription and export complex 2 subunit)
- ERH (ERH mRNA splicing and mitosis factor)
- ERVK-6 (endogenous retrovirus group K member 6, envelope)
- FBL (fibrillarin rRNA 2'-O-methyltransferase)
- FMR1 (fragile X messenger ribonucleoprotein 1)
- FXR1 (FMR1 autosomal homolog 1)
- FXR2 (FMR1 autosomal homolog 2)
- FYTTD1 (forty-two-three domain containing 1)
- GLE1 (GLE1 RNA export mediator)
- HNRNPA1 (heterogeneous nuclear ribonucleoprotein A1)
- HNRNPA2B1 (heterogeneous nuclear ribonucleoprotein A2/B1)
- HNRNPU (heterogeneous nuclear ribonucleoprotein U)
- IWS1 (interacts with SUPT6H, CTD assembly factor 1)
- KIF5C (kinesin family member 5C)
- KPNB1 (karyopherin subunit beta 1)
- LUZP4 (leucine zipper protein 4)
- MAGOH (mago homolog, exon junction complex subunit)
- MAGOHB (mago homolog B, exon junction complex subunit)
- MCM3AP (minichromosome maintenance complex component 3 associated protein)
- MEX3D (mex-3 RNA binding family member D)
- MRPL18 (mitochondrial ribosomal protein L18)
- NAF1 (nuclear assembly factor 1 ribonucleoprotein)
- NCBP1 (nuclear cap binding protein subunit 1)
- NCBP2 (nuclear cap binding protein subunit 2)
- NCBP2L (nuclear cap binding protein subunit 2 like)
- NCBP3 (nuclear cap binding subunit 3)
- NHP2 (NHP2 ribonucleoprotein)
- NOP10 (NOP10 ribonucleoprotein)
- NOP58 (NOP58 ribonucleoprotein)
- NPAP1 (nuclear pore associated protein 1)
- NUP107 (nucleoporin 107)
- NUP133 (nucleoporin 133)
- NUP153 (nucleoporin 153)
- NUP155 (nucleoporin 155)
- NUP160 (nucleoporin 160)
- NUP188 (nucleoporin 188)
- NUP214 (nucleoporin 214)
- NUP62 (nucleoporin 62)
- NUP85 (nucleoporin 85)
- NUP88 (nucleoporin 88)
- NUP93 (nucleoporin 93)
- NUP98 (nucleoporin 98 and 96 precursor)
- NXF1 (nuclear RNA export factor 1)
- NXF2 (nuclear RNA export factor 2)
- NXF3 (nuclear RNA export factor 3)
- NXF5 (nuclear RNA export factor 5)
- NXT1 (nuclear transport factor 2 like export factor 1)
- NXT2 (nuclear transport factor 2 like export factor 2)
- PABPN1 (poly(A) binding protein nuclear 1)
- PCID2 (PCI domain containing 2)
- PEG10 (paternally expressed 10)
- PHAX (phosphorylated adaptor for RNA export)
- PIH1D1 (PIH1 domain containing 1)
- PNPT1 (polyribonucleotide nucleotidyltransferase 1)
- POLDIP3 (DNA polymerase delta interacting protein 3)
- POM121 (POM121 transmembrane nucleoporin)
- POM121B (POM121 transmembrane nucleoporin B (pseudogene))
- POM121C (POM121 transmembrane nucleoporin C)
- POM121L2 (POM121 transmembrane nucleoporin like 2)
- QKI (QKI, KH domain containing RNA binding)
- RAE1 (ribonucleic acid export 1)
- RAN (RAN, member RAS oncogene family)
- RBFOX1 (RNA binding fox-1 homolog 1)
- RBM15B (RNA binding motif protein 15B)
- RBM33 (RNA binding motif protein 33)
- RBM8A (RNA binding motif protein 8A)
- RFTN1 (raftlin, lipid raft linker 1)
- RTRAF (RNA transcription, translation and transport factor)
- RUVBL1 (RuvB like AAA ATPase 1)
- RUVBL2 (RuvB like AAA ATPase 2)
- SARNP (SAP domain containing ribonucleoprotein)
- SEM1 (SEM1 26S proteasome subunit)
- SHQ1 (SHQ1, H/ACA ribonucleoprotein assembly factor)
- SIDT1 (SID1 transmembrane family member 1)
- SIDT2 (SID1 transmembrane family member 2)
- SLBP (stem-loop histone mRNA binding protein)
- SMG1 (SMG1 nonsense mediated mRNA decay associated PI3K related kinase)
- SMG5 (SMG5 nonsense mediated mRNA decay factor)
- SMG6 (SMG6 nonsense mediated mRNA decay factor)
- SMG7 (SMG7 nonsense mediated mRNA decay factor)
- SNUPN (snurportin 1)
- SRSF3 (serine and arginine rich splicing factor 3)
- SSB (small RNA binding exonuclease protection factor La)
- STAU1 (staufen double-stranded RNA binding protein 1)
- STAU2 (staufen double-stranded RNA binding protein 2)
- TCP1 (t-complex 1)
- TGFBR2 (transforming growth factor beta receptor 2)
- THOC1 (THO complex subunit 1)
- THOC2 (THO complex subunit 2)
- THOC3 (THO complex subunit 3)
- THOC5 (THO complex subunit 5)
- THOC6 (THO complex subunit 6)
- THOC7 (THO complex subunit 7)
- TOMM20 (translocase of outer mitochondrial membrane 20)
- TOMM20L (translocase of outer mitochondrial membrane 20 like)
- TPR (translocated promoter region, nuclear basket protein)
- TST (thiosulfate sulfurtransferase)
- UPF1 (UPF1 RNA helicase and ATPase)
- UPF2 (UPF2 regulator of nonsense mediated mRNA decay)
- WRAP53 (WD repeat containing antisense to TP53)
- XPO1 (exportin 1)
- XPO5 (exportin 5)
- XPOT (exportin for tRNA)
- YBX1 (Y-box binding protein 1)
- YTHDC1 (YTH N6-methyladenosine RNA binding protein C1)
- ZC3H11A (zinc finger CCCH-type containing 11A)
- ZC3H11B (zinc finger CCCH-type containing 11B)
- ZC3H11C (zinc finger CCCH-type containing 11C)
- ZC3H11D (zinc finger CCCH-type containing 11D)
- ZFP36 (ZFP36 zinc finger CCCH-type)
- ZFP36L1 (ZFP36 like 1 zinc finger CCCH-type)
- ZNF385A (zinc finger protein 385A)
- ZNHIT6 (zinc finger HIT-type containing 6)

GO term: RNA localization
A process in which RNA is transported to, or maintained in, a specific location.
Identifier: GO:0006403
Synonyms: establishment and maintenance of RNA localization; RNA localisation
Parent terms: is a macromolecule localization
Child terms with annotated genes: intracellular mRNA localization (7); snoRNA localization (4); establishment of RNA localization (114); telomerase RNA localization (7); RNA localization to nucleus (11); RNA localization to chromatin (1)
